GO term: GMP metabolic process
Species: Xenopus laevis
Database: Gene Ontology annotations
Description: The chemical reactions and pathways involving GMP, guanosine monophosphate.
Identifier: GO:0046037
Synonyms: GMP metabolism
Parent terms: is a purine ribonucleotide metabolic process; is a purine ribonucleoside monophosphate metabolic process
Child terms with annotated genes: GMP biosynthetic process (5)
Aspect: biological process
Evidence codes: ISS sequence or structural similarity

Genes annotated directly (1):
- nt5c2.L (5'-nucleotidase, cytosolic II L homeolog): acts upstream of or within, ISS

Further genes annotated to more specific terms (5):
gmps.L, gmps.S, impdh1.L, impdh2.L, impdh2.S
